quinolinate biosynthetic process
Bos taurus, Gene Ontology annotations

The chemical reactions and pathways resulting in the formation of quinolinate, the anion of quinolinic acid, also known as 2,3-pyridinedicarboxylic acid.

Identifier: GO:0019805
Synonyms: quinolinate anabolism; quinolinate biosynthesis; quinolinate formation; quinolinate synthesis
Parent terms: is a dicarboxylic acid biosynthetic process; is a quinolinate metabolic process; is a pyridine-containing compound biosynthetic process
Aspect: biological process
Evidence codes: IBA biological aspect of ancestor; IEA electronic annotation; ISS sequence or structural similarity

Genes annotated directly (4):
- HAAO (3-hydroxyanthranilate 3,4-dioxygenase): involved in, ISS; IBA; IEA
- IDO1 (indoleamine 2,3-dioxygenase 1): involved in, IEA
- KMO (kynurenine 3-monooxygenase): involved in, IEA
- KYNU (kynureninase): involved in, IEA
